CAMSAP2 (Homo sapiens): relations recorded in curated interaction databases

CAMSAP2 interacts with AGAP1 (IntAct/BioGRID) [PMID 27173435]; AKAP9 (BioGRID) [PMID 34079125]; AMOT (BioGRID) [PMID 34079125]; ANKRD28 (BioGRID) [PMID 34079125]; ARHGEF2 (BioGRID) [PMID 29089450]; ATXN1L (BioGRID) [PMID 16713569]; BICD2 (BioGRID) [PMID 28718761]; BORCS6 (BioGRID) [PMID 34079125]; BTBD8 (BioGRID) [PMID 34079125]; CAMSAP1 (BioGRID) [PMID 34079125]; CAMSAP3 (BioGRID) [PMID 34079125]; CBY1 (IntAct/BioGRID) [PMID 27173435]; CCDC22 (BioGRID) [PMID 34079125]; CCNF (BioGRID) [PMID 36114006]; CCP110 (BioGRID) [PMID 34079125]; CDC25B (IntAct/BioGRID) [PMID 27173435]; CDC25C (IntAct/BioGRID) [PMID 27173435]; CDK16 (IntAct/BioGRID) [PMID 27173435]; CENPJ (IntAct/BioGRID) [PMID 26638075]; CEP104 (IntAct/BioGRID) [PMID 26638075, 34079125]; CEP128 (IntAct/BioGRID) [PMID 26638075]; CEP131 (BioGRID) [PMID 34079125]; CEP162 (IntAct/BioGRID) [PMID 26638075, 34079125]; CEP170B (BioGRID) [PMID 34079125]; CEP192 (IntAct) [PMID 35709258].
CAMSAP2 interacts with CEP290 (BioGRID) [PMID 34079125]; CEP350 (BioGRID) [PMID 34079125]; CEP44 (BioGRID) [PMID 34079125]; CGGBP1 (BioGRID) [PMID 35831314]; CGN (IntAct/BioGRID) [PMID 27173435]; CKAP2 (BioGRID) [PMID 34079125]; CKAP2L (BioGRID) [PMID 34079125]; CLASP1 (BioGRID) [PMID 34079125]; CREBBP (BioGRID) [PMID 32238831]; CSNK2A2 (IntAct/BioGRID) [PMID 26496610]; DCLK1 (IntAct/BioGRID) [PMID 27173435]; DCTN1 (IntAct/BioGRID) [PMID 26638075, 34079125]; DDX5 (BioGRID) [PMID 35831314]; DENND1A (IntAct/BioGRID) [PMID 27173435]; DENND4C (IntAct/BioGRID) [PMID 27173435]; DENND6A (BioGRID) [PMID 34079125]; DNAJC3 (BioGRID) [PMID 35831314]; DYRK1A (BioGRID) [PMID 31024071]; EEF1D (IntAct/BioGRID) [PMID 20195357]; EGLN3 (IntAct/BioGRID) [PMID 26972000]; EIF2B5 (BioGRID) [PMID 33961781]; EIF4E2 (IntAct/BioGRID) [PMID 27173435]; ELAVL1 (BioGRID) [PMID 19322201]; ESPL1 (BioGRID) [PMID 34079125]; ESR1 (IntAct/BioGRID) [PMID 31527615].
CAMSAP2 interacts with ESR2 (BioGRID) [PMID 29509190]; EXOC1 (IntAct) [PMID 31413325]; FMC1 (BioGRID) [PMID 34079125]; FOS (IntAct) [PMID 20195357]; GAS2L3 (BioGRID) [PMID 34079125]; GIGYF1 (IntAct/BioGRID) [PMID 27173435]; GIGYF2 (IntAct/BioGRID) [PMID 27173435]; GSK3A (BioGRID) [PMID 36779422]; GSK3B (BioGRID) [PMID 36779422]; GTSE1 (BioGRID) [PMID 34079125]; HDAC4 (IntAct/BioGRID) [PMID 27173435]; HMMR (BioGRID) [PMID 34079125]; HNRNPC (IntAct/BioGRID) [PMID 30021884]; INPP5E (IntAct/BioGRID) [PMID 27173435]; KATNA1 (BioGRID) [PMID 34079125]; KATNB1 (BioGRID) [PMID 34079125]; KBTBD7 (IntAct/BioGRID) [PMID 26496610]; KCTD3 (IntAct/BioGRID) [PMID 27173435]; KIAA0753 (BioGRID) [PMID 34079125]; KIF13B (IntAct/BioGRID) [PMID 27173435]; KIF14 (BioGRID) [PMID 34079125]; KIF1C (IntAct/BioGRID) [PMID 27173435]; KIF24 (BioGRID) [PMID 34079125]; KIF2A (BioGRID) [PMID 34079125]; KNSTRN (BioGRID) [PMID 34079125].
CAMSAP2 interacts with KRT8 (BioGRID) [PMID 34079125]; KSR1 (IntAct/BioGRID) [PMID 27173435]; LIMA1 (IntAct/BioGRID) [PMID 27173435]; LPIN3 (IntAct/BioGRID) [PMID 27173435]; LRFN1 (IntAct/BioGRID) [PMID 27173435]; LUZP1 (BioGRID) [PMID 34079125]; MACF1 (BioGRID) [PMID 34079125]; MAGI1 (IntAct/BioGRID) [PMID 27173435]; MAP1S (BioGRID) [PMID 34079125]; MAP3K21 (IntAct/BioGRID) [PMID 27173435]; MAP7 (BioGRID) [PMID 34079125]; MAP7D1 (BioGRID) [PMID 34079125]; MAP7D2 (BioGRID) [PMID 34079125]; MAP7D3 (BioGRID) [PMID 34079125]; MAP9 (BioGRID) [PMID 34079125]; MAPKAP1 (IntAct/BioGRID) [PMID 27173435]; MAPRE1 (BioGRID) [PMID 34079125]; MAPRE2 (BioGRID) [PMID 34079125]; MAPRE3 (BioGRID) [PMID 34079125]; MARK2 (IntAct/BioGRID) [PMID 26496610]; MAST3 (IntAct/BioGRID) [PMID 27173435]; MPHOSPH9 (BioGRID) [PMID 34079125]; MTCL2 (BioGRID) [PMID 34079125]; MTUS1 (BioGRID) [PMID 34079125]; NAA40 (BioGRID) [PMID 33916271].
CAMSAP2 interacts with NADK (IntAct/BioGRID) [PMID 27173435]; NDC80 (BioGRID) [PMID 34079125]; NF1 (IntAct/BioGRID) [PMID 27173435]; NFIC (BioGRID) [PMID 35831314]; NIN (BioGRID) [PMID 28718761]; NINL (IntAct/BioGRID) [PMID 26638075, 28718761]; NTRK1 (BioGRID) [PMID 25921289]; OAZ1 (IntAct/BioGRID) [PMID 26496610]; OSBPL6 (IntAct/BioGRID) [PMID 27173435]; PCBP1 (BioGRID) [PMID 27684187]; PCIF1 (IntAct/BioGRID) [PMID 26496610]; PCM1 (IntAct/BioGRID) [PMID 26638075, 34079125]; PHLDB2 (IntAct/BioGRID) [PMID 27173435]; PLCB3 (BioGRID) [PMID 35831314]; PLEKHA5 (BioGRID) [PMID 34079125]; PLEKHA7 (IntAct/BioGRID) [PMID 27173435]; PPM1H (IntAct/BioGRID) [PMID 27173435]; PPP1CC (BioGRID) [PMID 30344098]; PTBP3 (IntAct) [PMID 22575643]; RALGPS2 (IntAct/BioGRID) [PMID 27173435]; RASAL2 (IntAct/BioGRID) [PMID 27173435]; RET (BioGRID) [PMID 26638075, 34079125]; RTKN (IntAct/BioGRID) [PMID 27173435]; SETD7 (BioGRID) [PMID 34079125]; SFN (IntAct/BioGRID) [PMID 36931259].
CAMSAP2 interacts with SH3PXD2A (IntAct/BioGRID) [PMID 27173435]; SIPA1L1 (IntAct/BioGRID) [PMID 27173435]; SKA3 (BioGRID) [PMID 34079125]; SLAIN2 (BioGRID) [PMID 34079125]; SNAP91 (BioGRID) [PMID 33961781]; SPICE1 (IntAct/BioGRID) [PMID 26638075]; SRGAP2 (IntAct/BioGRID) [PMID 27173435]; SRSF12 (IntAct/BioGRID) [PMID 27173435]; SSX2IP (BioGRID) [PMID 34079125]; SYCE3 (IntAct/BioGRID) [PMID 28514442, 33961781]; SYDE1 (IntAct/BioGRID) [PMID 27173435]; TCHP (BioGRID) [PMID 34079125]; TDRD7 (BioGRID) [PMID 34079125]; TESK2 (IntAct/BioGRID) [PMID 27173435]; TIAM1 (IntAct/BioGRID) [PMID 27173435]; TRIM36 (BioGRID) [PMID 34079125]; TRIM37 (BioGRID) [PMID 32908313]; TRIM67 (BioGRID) [PMID 36215168]; TRMT61A (BioGRID) [PMID 35831314]; TUBA1A (IntAct/BioGRID) [PMID 29568061]; TUBB (BioGRID) [PMID 34079125]; TUBB4B (BioGRID) [PMID 35271311]; UBE2I (BioGRID) [PMID 15561718]; VASP (BioGRID) [PMID 34079125]; VIRMA (BioGRID) [PMID 29507755].
CAMSAP2 interacts with VPS33B (BioGRID) [PMID 29778605]; WDR47 (BioGRID) [PMID 34079125]; WDR62 (BioGRID) [PMID 34079125]; XPO1 (BioGRID) [PMID 26673895]; YTHDC1 (BioGRID) [PMID 34048709]; YWHAB (IntAct/BioGRID) [PMID 28514442, 33961781, 35271311, 36931259]; YWHAE (IntAct/BioGRID) [PMID 35271311, 36931259]; YWHAG (IntAct/BioGRID) [PMID 17353931, 28514442, 33961781, 35271311, 36931259]; YWHAH (IntAct/BioGRID) [PMID 28514442, 33961781, 35271311, 36931259]; YWHAQ (IntAct/BioGRID) [PMID 28514442, 33961781, 35271311, 36931259]; YWHAZ (IntAct/BioGRID) [PMID 35271311, 36931259]; ZBTB21 (IntAct/BioGRID) [PMID 27173435]; ZNF638 (IntAct/BioGRID) [PMID 27173435].